Gene set: Cholecystitis
Species: Homo sapiens
Database: Enrichr library Rare Diseases AutoRIF ARCHS4 Predictions
Set type: genes associated with a disease
Resource: https://amp.pharm.mssm.edu/geneshot/

Genes (200):
HPD, FURIN, CYP4F12, SDF4, ALDH4A1, ACOX2, PROC, FABP1, UGT2B10, HAO2, ARG1, MTND4P20, CYP2C18, NR1I2, C6, C1S, SEC16B, FGG, APOC2, ORM2, PRODH2, OSGIN1, ALB, MYO1D, INHBC,
AOX1, ASL, F9, ESRRA, VTN, CES1, NECTIN2, CCL15-CCL14, ABCG8, F2, NAT2, F7, NUCB1, CYP2C8, SERPIND1, NR1H4, C4BPA, C9, BHMT2, SURF4, TMPRSS6, PCK1, TMEM63B, A1CF, RRBP1,
CYP2D6, HP, CGN, FGB, GRINA, F12, POR, SEPHS2, P4HB, MGAT4B, DNM2, CLDN23, APOH, CYP4F2, HPX, APOC3, UGT1A4, PLG, C2, AFM, ANG, TF, ABCB11, APOA5, ADH6,
CLUH, ITIH3, STEAP3, FGA, SLCO1B1, PCYT2, CFHR3, ANGPTL3, SELENOP, CFHR4, MOGS, UGT2B7, FMO5, RP5-966M1.6, SERPINA1, CYP4A11, HAO1, ADH1A, SLC22A7, NAGLU, TDO2, FGL1, ACAA1, EPHX1, C3P1,
SLC28A1, ANPEP, BCL3, SLC25A47, CES2, HPN, APOC1, AGXT, HGFAC, KNG1, CFB, SERPINC1, CTSZ, HNF4A, ASGR2, APCS, ASS1, MAT1A, TST, GAA, LRP5, HRG, GRN, LPA, CYP8B1,
SLC38A3, ITIH4, BAAT, INF2, CPB2, MGAT1, SPSB1, CFHR2, FTCD, G6PC1, SLC2A2, ZDHHC5, FCGRT, CYP2A6, LAMP1, AADAC, SAA4, HGD, CYP2E1, C8A, SLC22A1, AKR7A3, APH1A, F13B, AGXT2,
ENTPD5, ADH1C, PAH, PC, CERS2, GJB1, CFHR5, HPR, CHMP4B, OTC, CREG1, MTARC2, PCK2, KHK, RBP5, DPYS, C4A, SLC39A14, MBL2, TJP2, C8B, ORM1, SHMT1, PLCB3, ITIH1,
PON1, CYP2C9, OGFR, TNIP1, HSD17B6, UROC1, F11, TMBIM1, GYS2, CYP27A1, KIAA2013, APOC4-APOC2, SDS, UGT2B4, SQOR, MST1, SLC27A2, SERPINA4, RP4-608O15.3, GLYCTK, AMBP, UPF1, ACSM5, AKR1C4, SERPINF2
